# Caudal Regression Syndrome

Organism: Homo sapiens
Source: Harmonizome dataset DisGeNET Gene-Disease Associations
Set type: disease
Association: gene-disease associations curated from genetic association studies
Measurement: genetic association by data aggregation from genome-wide association and other genetic association studies

Genes (12):
- CYP26A1 (cytochrome P450 family 26 subfamily A member 1)
- FUZ (fuzzy planar cell polarity protein)
- GCK (glucokinase)
- GH1 (growth hormone 1)
- HNF4A (hepatocyte nuclear factor 4 alpha)
- HPSE2 (heparanase 2 (inactive))
- LBX1 (ladybird homeobox 1)
- MNX1 (motor neuron and pancreas homeobox 1)
- PCSK5 (proprotein convertase subtilisin/kexin type 5)
- SHH (sonic hedgehog signaling molecule)
- TBX1 (T-box transcription factor 1)
- VANGL1 (VANGL planar cell polarity protein 1)

Link: https://www.disgenet.org/browser/0/1/0/C0300948
